PRMT5 (protein arginine methyltransferase 5)
Homo sapiens, TFLink, small- and large-scale evidence

Targets (68):
- ABCA10 (ATP binding cassette subfamily A member 10)
- ADAMTS6 (ADAM metallopeptidase with thrombospondin type 1 motif 6)
- AFAP1 (actin filament associated protein 1)
- ANKRD1 (ankyrin repeat domain 1)
- ARNT2 (aryl hydrocarbon receptor nuclear translocator 2)
- AXL (AXL receptor tyrosine kinase)
- C12orf57 (chromosome 12 open reading frame 57)
- CCN2 (cellular communication network factor 2)
- CD68 (CD68 molecule)
- CFLAR (CASP8 and FADD like apoptosis regulator)
- CLDN2 (claudin 2)
- CLDN6 (claudin 6)
- DAAM1 (dishevelled associated activator of morphogenesis 1)
- DDAH2 (DDAH family member 2, ADMA-independent)
- EHD1 (EH domain containing 1)
- EPHA2 (EPH receptor A2)
- ESYT1 (extended synaptotagmin 1)
- FAM186A (family with sequence similarity 186 member A)
- FEZ2 (fasciculation and elongation protein zeta 2)
- FLOT1 (flotillin 1)
- FRMD6 (FERM domain containing 6)
- GABARAP (GABA type A receptor-associated protein)
- H2AC11 (H2A clustered histone 11)
- H2AC12 (H2A clustered histone 12)
- H4C1 (H4 clustered histone 1)
- HIVEP3 (HIVEP zinc finger 3)
- HNRNPUL1 (heterogeneous nuclear ribonucleoprotein U like 1)
- KLF6 (KLF transcription factor 6)
- KRT80 (keratin 80)
- KRTAP2-3 (keratin associated protein 2-3)
- KRTAP2-4 (keratin associated protein 2-4)
- MICAL2 (microtubule associated monooxygenase, calponin and LIM domain containing 2)
- NCOR1 (nuclear receptor corepressor 1)
- NFE2L2 (NFE2 like bZIP transcription factor 2)
- NOL4L (nucleolar protein 4 like)
- NREP (neuronal regeneration related protein)
- NRP1 (neuropilin 1)
- NXN (nucleoredoxin)
- PGK1 (phosphoglycerate kinase 1)
- PHF1 (PHD finger protein 1)
- PLAAT5 (phospholipase A and acyltransferase 5)
- POLA2 (DNA polymerase alpha 2, accessory subunit)
- POLDIP3 (DNA polymerase delta interacting protein 3)
- POLR2A (RNA polymerase II subunit A)
- POLR2B (RNA polymerase II subunit B)
- PRCP (prolylcarboxypeptidase)
- PRKCH (protein kinase C eta)
- PRR5L (proline rich 5 like)
- PRRT2 (proline rich transmembrane protein 2)
- RGL2 (ral guanine nucleotide dissociation stimulator like 2)
- RIN1 (Ras and Rab interactor 1)
- RND3 (Rho family GTPase 3)
- SCN5A (sodium voltage-gated channel alpha subunit 5)
- SDCCAG8 (SHH signaling and ciliogenesis regulator SDCCAG8)
- SH3BP4 (SH3 domain binding protein 4)
- SIN3B (SIN3 transcription regulator family member B)
- SLC12A8 (solute carrier family 12 member 8)
- SPINK4 (serine peptidase inhibitor Kazal type 4)
- TAGLN2 (transgelin 2)
- TBL1X (transducin beta like 1 X-linked)
- THADA (THADA armadillo repeat containing)
- TNIP1 (TNFAIP3 interacting protein 1)
- TPST2 (tyrosylprotein sulfotransferase 2)
- TRABD2A (TraB domain containing 2A)
- UCKL1 (uridine-cytidine kinase 1 like 1)
- ZBTB38 (zinc finger and BTB domain containing 38)
- ZBTB4 (zinc finger and BTB domain containing 4)
- ZC3H10 (zinc finger CCCH-type containing 10)
